Organism: Homo sapiens
Source: Harmonizome dataset Rummagene Transcription Factor Associations 2026
Set type: transcription factor
Association: gene-transcription factor associations from automated text-mining of biomedical literature
Measurement: association by text-mining

Genes (57):
AKR1A1, AP1M1, ASCC3, BAZ1B, BBX, BRD2, BRK1, CCAR1, CCDC91, CLPTM1, CLPX, ECI2, EIF3L, FAM162A, FCGRT, FOXP1, GNL2, GOLGA4, HNRNPA3, HNRNPUL1, ITFG2, JMJD1C, KDM5A, LSM7, MAGT1,
METTL23, MGAT1, MT-ND6, MTMR14, NAA20, NAA38, ORMDL1, PCNT, PSMC3, RBM25, RBM8A, RPL15, RPL37A, RPL7L1, RPS3, SERINC1, SF1, SMC3, SNRPA, SNRPD3, SNRPF, SNRPG, SRSF1, SRSF9, SSRP1,
TMEM50B, TNRC6B, TOP2B, TREX1, U2AF1, UFC1, ZNF652

Gene list: PMC11665843-SYB2-18-218-s001.pdf-156-GTF2I_GTF2I
Study: PMC11665843
